Set: Acquired Hypogammaglobulinemia
Species: Homo sapiens
Database: Harmonizome dataset DisGeNET Gene-Disease Associations
Link: https://www.disgenet.org/browser/0/1/0/C2936664
Set type: disease
Association: gene-disease associations curated from genetic association studies
Measurement: genetic association by data aggregation from genome-wide association and other genetic association studies

Genes (85):
- ACTB (actin beta)
- ADIPOQ (adiponectin, C1Q and collagen domain containing)
- AICDA (activation induced cytidine deaminase)
- ANP32B (acidic nuclear phosphoprotein 32 family member B)
- APCS (amyloid P component, serum)
- ARHGEF7 (Rho guanine nucleotide exchange factor 7)
- ASCC1 (activating signal cointegrator 1 complex subunit 1)
- BCL2 (BCL2 apoptosis regulator)
- BCL6 (BCL6 transcription repressor)
- BLK (BLK proto-oncogene, Src family tyrosine kinase)
- BTK (Bruton tyrosine kinase)
- CAMLG (calcium modulating ligand)
- CARD11 (caspase recruitment domain family member 11)
- CCL19 (C-C motif chemokine ligand 19)
- CCR7 (C-C motif chemokine receptor 7)
- CD19 (CD19 molecule)
- CD38 (CD38 molecule)
- CD40 (CD40 molecule)
- CD40LG (CD40 ligand)
- CD81 (CD81 molecule)
- CHIT1 (chitinase 1)
- CLEC16A (C-type lectin domain containing 16A)
- CR2 (complement C3d receptor 2)
- CTLA4 (cytotoxic T-lymphocyte associated protein 4)
- DPP4 (dipeptidyl peptidase 4)
- DUSP5 (dual specificity phosphatase 5)
- FCGRT (Fc gamma receptor and transporter)
- FCN2 (ficolin 2)
- FOXP3 (forkhead box P3)
- HFE (homeostatic iron regulator)
- HLA-C (major histocompatibility complex, class I, C)
- HLA-DQB1 (major histocompatibility complex, class II, DQ beta 1)
- ICOS (inducible T cell costimulator)
- IFNA1 (interferon alpha 1)
- IFNA13 (interferon alpha 13)
- IFNG (interferon gamma)
- IFNK (interferon kappa)
- IKZF1 (IKAROS family zinc finger 1)
- IL10 (interleukin 10)
- IL2 (interleukin 2)
- IL21 (interleukin 21)
- IL2RA (interleukin 2 receptor subunit alpha)
- IL4 (interleukin 4)
- IL5 (interleukin 5)
- IL6 (interleukin 6)
- IRF2BP2 (interferon regulatory factor 2 binding protein 2)
- IRF4 (interferon regulatory factor 4)
- ISG20 (interferon stimulated exonuclease gene 20)
- ITGAX (integrin subunit alpha X)
- ITK (IL2 inducible T cell kinase)
- KIR2DS1 (killer cell immunoglobulin like receptor, two Ig domains and short cytoplasmic tail 1)
- KIR3DL2 (killer cell immunoglobulin like receptor, three Ig domains and long cytoplasmic tail 2)
- LRBA (LPS responsive beige-like anchor protein)
- LTA (lymphotoxin alpha)
- MBL2 (mannose binding lectin 2)
- MRC1 (mannose receptor C-type 1)
- MS4A1 (membrane spanning 4-domains A1)
- NEIL1 (nei like DNA glycosylase 1)
- NFKB1 (nuclear factor kappa B subunit 1)
- NFKB2 (nuclear factor kappa B subunit 2)
- NLRP12 (NLR family pyrin domain containing 12)
- NOD2 (nucleotide binding oligomerization domain containing 2)
- POU2AF1 (POU class 2 homeobox associating factor 1)
- PTPRC (protein tyrosine phosphatase receptor type C)
- RAG1 (recombination activating 1)
- RAG2 (recombination activating 2)
- SBDS (SBDS ribosome maturation factor)
- SERPINA1 (serpin family A member 1)
- SH2D1A (SH2 domain containing 1A)
- STAT5A (signal transducer and activator of transcription 5A)
- STAT5B (signal transducer and activator of transcription 5B)
- SWAP70 (switching B cell complex subunit SWAP70)
- TCOF1 (treacle ribosome biogenesis factor 1)
- TERT (telomerase reverse transcriptase)
- TLR9 (toll like receptor 9)
- TNF (tumor necrosis factor)
- TNFRSF13B (TNF receptor superfamily member 13B)
- TNFRSF13C (TNF receptor superfamily member 13C)
- TNFRSF8 (TNF receptor superfamily member 8)
- TNFSF13 (TNF superfamily member 13)
- TNFSF13B (TNF superfamily member 13b)
- TP53 (tumor protein p53)
- UCHL1 (ubiquitin C-terminal hydrolase L1)
- VAV1 (vav guanine nucleotide exchange factor 1)
- XIAP (X-linked inhibitor of apoptosis)
